Organism: Mus musculus
Source: Gene Ontology annotations
Aspect: biological process
Evidence codes: IBA biological aspect of ancestor; IDA direct assay; IGI genetic interaction; IMP mutant phenotype; IPI physical interaction

Genes annotated directly (17):
- Ddx4 (DEAD box helicase 4): involved in, IMP PMID:20439430
- Dnmt3a (DNA methyltransferase 3A): involved in, IPI with Spocd1 PMID:32674113
- Dnmt3c (DNA methyltransferase 3C): involved in, IGI with UniProtKB:H3BKT1 PMID:38359823
- Dnmt3l (DNA methyltransferase 3-like): involved in, IPI with Spocd1 PMID:32674113
- Fkbp6 (FK506 binding protein 6): involved in, IMP PMID:22902560
- Gm52993 (predicted gene, 52993): involved in, IMP PMID:38359823
- Mael (maelstrom spermatogenic transposon silencer): involved in, IMP PMID:20011505
- Mov10l1 (Mov10 like RISC complex RNA helicase 1): involved in, IMP PMID:20534472
- Piwil2 (piwi-like RNA-mediated gene silencing 2): involved in, IMP PMID:18381894
- Piwil4 (piwi-like RNA-mediated gene silencing 4): involved in, IMP PMID:18381894; IMP PMID:32674113; IPI with Spocd1 PMID:32674113; IMP PMID:38359823; 1 more
- Spin1 (spindlin 1): involved in, IDA PMID:39294378
- Spocd1 (SPOC domain containing 1): involved in, IMP PMID:32674113; IMP PMID:38359823; IDA PMID:39294378; IBA
- Tdrd1 (tudor domain containing 1): involved in, IMP PMID:19465913
- Tdrd12 (tudor domain containing 12): involved in, IMP PMID:24067652
- Tdrd5 (tudor domain containing 5): involved in, IMP PMID:21383078
- Tdrd9 (tudor domain containing 9): involved in, IMP PMID:20059948
- Tex15 (testis expressed gene 15 meiosis and synapsis associated): involved in, IMP PMID:32381626; IMP PMID:32719317

GO term: transposable element silencing by piRNA-mediated DNA methylation
A transposable element silencing mechanism mediated by Piwi-associated RNA (piRNA)-directed DNA methylation. This results in a heterochromatin assembly, a chromatin conformation that is refractory to transcription.
Identifier: GO:0141196
Synonyms: transposable element silencing by piRNA-directed DNA methylation
Parent terms: is a transposable element silencing by heterochromatin formation; is a gene silencing by piRNA-directed DNA methylation
